GO term: NAD-dependent protein demyristoylase activity
Species: Sus scrofa
Database: Gene Ontology annotations
Description: Catalysis of the reaction: N6-tetradecanoyl-L-lysyl-[protein] + NAD+ + H2O = tetradecanoyl-ADP-D-ribose + L-lysyl-[protein] + nicotinamide.
Identifier: GO:0140773
Parent terms: is a acyltransferase activity, transferring groups other than amino-acyl groups
Aspect: molecular function
Evidence codes: IEA electronic annotation

Genes annotated directly (2):
- SIRT2 (sirtuin 2): enables, IEA
- SIRT6 (sirtuin 6): enables, IEA
